Organism: Homo sapiens
Source: Enrichr library PFOCR Pathways 2023
Set type: genes read from a pathway figure of a published paper
Resource: https://pfocr.wikipathways.org/

Genes (13):
- BUB3 (BUB3 mitotic checkpoint protein)
- CDC6 (cell division cycle 6)
- CDK2 (cyclin dependent kinase 2)
- CDK7 (cyclin dependent kinase 7)
- E2F4 (E2F transcription factor 4)
- ORC2 (origin recognition complex subunit 2)
- ORC3 (origin recognition complex subunit 3)
- PCNA (proliferating cell nuclear antigen)
- RAD21 (RAD21 cohesin complex component)
- SKP2 (S-phase kinase associated protein 2)
- SMAD2 (SMAD family member 2)
- SMAD3 (SMAD family member 3)
- SMC3 (structural maintenance of chromosomes 3)

Gene set: PMC6370815 F7
Study: PMC6370815
